hydroxymethylbilane synthase activity
Aspergillus nidulans FGSC A4, Gene Ontology annotations

Catalysis of the reaction: H2O + 4 porphobilinogen = hydroxymethylbilane + 4 NH4.

Identifier: GO:0004418
Parent terms: is a transferase activity, transferring alkyl or aryl (other than methyl) groups
Aspect: molecular function
Evidence codes: IBA biological aspect of ancestor; IEA electronic annotation

Genes annotated directly (1):
- ANIA_00121 (hydroxymethylbilane synthase hemC): enables, IBA; IEA
